Signature: Prostate_Nadiminty06_15genes
Species: Homo sapiens
Database: GeneSigDB
Description: Table 4. Changes on the expression of osteogenic associated genes
Tissue: Prostate
Study organism: Human
Platform: Custom cDNA Array
Source paper: PMID 16533764, Table41

Genes (14):
BMP8A, PLAT, MMP2, SPP1, RUNX2, SFRP2, WIF1, BMP4, CDH11, TNFRSF11B, IGFBP3, BMPR2, COL1A2, MMP1
